# TG(18:1(11Z)/22:6(4Z,7Z,10Z,13Z,16Z,19Z)/18:1(11Z))

Organism: Homo sapiens
Source: Harmonizome dataset HMDB Metabolites of Enzymes
Set type: metabolite
Association: protein-metabolite associations by manual literature curation
Measurement: association by literature curation

Genes (34):
APOA1, APOA4, APOA5, APOB, APOC3, APOE, CD36, CEL, CES1, CETP, CPT1A, CPT1B, CPT2, DGAT1, DGAT2, LIPA, LIPC, LIPE, LIPF, LIPG, LPL, MGLL, MOGAT1, MOGAT2, MOGAT3,
MTTP, P4HB, PLB1, PNLIP, PNLIPRP1, PNLIPRP2, PNPLA3, PNPLA4, SLC27A1

Link: http://www.hmdb.ca/metabolites/HMDB49660
